Organism: Mus musculus
Source: miEAA, miRWalk GO mature

microRNAs (2):
mmu-miR-148a-3p mmu-miR-223-3p

microRNA set: GO0032060 bleb assembly
